Organism: Homo sapiens
Source: Harmonizome dataset HMDB Metabolites of Enzymes
Set type: metabolite
Association: protein-metabolite associations by manual literature curation
Measurement: association by literature curation

Genes (34):
- LIPC (lipase C, hepatic type)
- MTTP (microsomal triglyceride transfer protein)
- LPL (lipoprotein lipase)
- PNLIP (pancreatic lipase)
- APOA1 (apolipoprotein A1)
- APOA5 (apolipoprotein A5)
- CES1 (carboxylesterase 1)
- LIPG (lipase G, endothelial type)
- APOE (apolipoprotein E)
- LIPA (lipase A, lysosomal acid type)
- P4HB (prolyl 4-hydroxylase subunit beta)
- DGAT2 (diacylglycerol O-acyltransferase 2)
- MGLL (monoglyceride lipase)
- MOGAT2 (monoacylglycerol O-acyltransferase 2)
- PNPLA4 (patatin like domain 4, phospholipase and triacylglycerol lipase)
- PLB1 (phospholipase B1)
- MOGAT1 (monoacylglycerol O-acyltransferase 1)
- MOGAT3 (monoacylglycerol O-acyltransferase 3)
- PNPLA3 (patatin like domain 3, 1-acylglycerol-3-phosphate O-acyltransferase)
- PNLIPRP1 (pancreatic lipase related protein 1)
- LIPE (lipase E, hormone sensitive type)
- SLC27A1 (solute carrier family 27 member 1)
- APOA4 (apolipoprotein A4)
- CEL (carboxyl ester lipase)
- CPT2 (carnitine palmitoyltransferase 2)
- LIPF (lipase F, gastric type)
- CETP (cholesteryl ester transfer protein)
- CPT1A (carnitine palmitoyltransferase 1A)
- PNLIPRP2 (pancreatic lipase related protein 2 (gene/pseudogene))
- APOB (apolipoprotein B)
- DGAT1 (diacylglycerol O-acyltransferase 1)
- CPT1B (carnitine palmitoyltransferase 1B)
- APOC3 (apolipoprotein C3)
- CD36 (CD36 molecule (CD36 blood group))

Gene set: TG(20:2n6/20:0/22:5(7Z,10Z,13Z,16Z,19Z))
Link: http://www.hmdb.ca/metabolites/HMDB53326
